# cellular response to L-arginine

Organism: Bos taurus
Source: Gene Ontology annotations
Aspect: biological process
Evidence codes: IBA biological aspect of ancestor; IEA electronic annotation; ISS sequence or structural similarity

Any process that results in a change in state or activity of a cell (in terms of movement, secretion, enzyme production, gene expression, etc.) as a result of a L-arginine stimulus.

Genes annotated directly (2):
- CASTOR1 (cytosolic arginine sensor for mTORC1 subunit 1): involved in, IEA; ISS; IBA
- CASTOR2 (cytosolic arginine sensor for mTORC1 subunit 2): involved in, IEA

Identifier: GO:1903577
Parent terms: is a cellular response to amino acid stimulus; is a cellular response to nitrogen compound; is a cellular response to oxygen-containing compound; is a response to L-arginine
